Organism: Mus musculus
Source: TFLink, small-scale evidence

Targets (30):
- Cyp8b1 (cytochrome P450, family 8, subfamily b, polypeptide 1): inferred by curator [TRRUST]; PMID 14599559, 29087512
- Cyp2d9 (cytochrome P450, family 2, subfamily d, polypeptide 9): inferred by curator [TRRUST]; PMID 14599559, 29087512
- Bcl6 (B cell leukemia/lymphoma 6): chromatin immunoprecipitation assay, inferred by curator [GTRD, TRRUST]; PMID 27924024, 29087512, 26214740
- Mgam (maltase-glucoamylase): inferred by curator [TRRUST]; PMID 20425755, 29087512; inferred by curator [TRRUST]; PMID 20425755, 29087512
- Cyp2e1 (cytochrome P450, family 2, subfamily e, polypeptide 1): inferred by curator [TRRUST]; PMID 14599559, 29087512
- Cyp2a5 (cytochrome P450, family 2, subfamily a, polypeptide 5): inferred by curator [TRRUST]; PMID 14599559, 29087512
- Cyp7a1 (cytochrome P450, family 7, subfamily a, polypeptide 1): inferred by curator [TRRUST]; PMID 14599559, 29087512
- Crp (C-reactive protein, pentraxin-related): inferred by curator [TRRUST]; PMID 21176092, 29087512
- Cyp39a1 (cytochrome P450, family 39, subfamily a, polypeptide 1): chromatin immunoprecipitation assay, inferred by curator [GTRD, TRRUST]; PMID 14599559, 29087512, 27924024
- Slco1b2 (solute carrier organic anion transporter family, member 1b2): inferred by curator [TRRUST]; PMID 19181614, 15322262, 29087512, 11483603
- Pkhd1 (polycystic kidney and hepatic disease 1): inferred by curator [TRRUST]; PMID 29087512, 15067314; inferred by curator [TRRUST]; PMID 29087512, 15067314
- Prdm1 (PR domain containing 1, with ZNF domain): chromatin immunoprecipitation assay, inferred by curator [GTRD, TRRUST]; PMID 27924024, 29087512, 26214740
- Cyp2c29 (cytochrome P450, family 2, subfamily c, polypeptide 29): inferred by curator [TRRUST]; PMID 14599559, 29087512
- Lct (lactase): inferred by curator [TRRUST]; PMID 29087512, 16223943; inferred by curator [TRRUST]; PMID 29087512, 16223943
- Guca2a (guanylate cyclase activator 2a (guanylin)): chromatin immunoprecipitation assay, inferred by curator [GTRD, TRRUST]; PMID 27924024, 29087512, 9357824
- Cyp2b10 (cytochrome P450, family 2, subfamily b, polypeptide 10): inferred by curator [TRRUST]; PMID 14599559, 29087512
- Cyp7b1 (cytochrome P450, family 7, subfamily b, polypeptide 1): chromatin immunoprecipitation assay, inferred by curator [GTRD, TRRUST]; PMID 14599559, 29087512, 27924024
- Cyp1a2 (cytochrome P450, family 1, subfamily a, polypeptide 2): chromatin immunoprecipitation assay, inferred by curator [GTRD, TRRUST]; PMID 14599559, 29087512, 27924024
- Pax4 (paired box 4): chromatin immunoprecipitation assay, inferred by curator [GTRD, TRRUST]; PMID 12837760, 29087512, 27924024
- Soat2 (sterol O-acyltransferase 2): inferred by curator [TRRUST]; PMID 29087512, 15961790
- Cyp27a1 (cytochrome P450, family 27, subfamily a, polypeptide 1): chromatin immunoprecipitation assay, inferred by curator [GTRD, TRRUST]; PMID 14599559, 29087512, 27924024
- Cyp3a11 (cytochrome P450, family 3, subfamily a, polypeptide 11): inferred by curator [TRRUST]; PMID 14599559, 29087512
- Pck1 (phosphoenolpyruvate carboxykinase 1, cytosolic): inferred by curator [TRRUST]; PMID 29087512, 7935427
- Slc6a19 (solute carrier family 6 (neurotransmitter transporter), member 19): chromatin immunoprecipitation assay, inferred by curator [GTRD, TRRUST]; PMID 27924024, 29087512, 24121511
- Rorc (RAR-related orphan receptor gamma): chromatin immunoprecipitation assay, inferred by curator [GTRD, TRRUST]; PMID 27924024, 29087512, 22039299
- Dsg2 (desmoglein 2): chromatin immunoprecipitation assay, inferred by curator [GTRD, ORegAnno]; PMID 15933209, 26578589, 27924024
- Cldn2 (claudin 2): inferred by curator [TRRUST]; PMID 11934881, 29087512
- Il17a (interleukin 17A): inferred by curator [TRRUST]; PMID 21935461, 29087512
- Glb1 (galactosidase, beta 1): inferred by curator [TRRUST]; PMID 10677375, 29087512
- Kitl (kit ligand): chromatin immunoprecipitation assay, inferred by curator [GTRD, TRRUST]; PMID 17466947, 29087512, 27924024

Transcription factor: Hnf1a (HNF1 homeobox A)
